Organism: Dictyostelium discoideum
Source: Gene Ontology annotations
Aspect: biological process
Evidence codes: IBA biological aspect of ancestor; IEA electronic annotation

Genes annotated directly (2):
- DDB_G0282159 (hypothetical protein): involved in, IEA
- DDB_G0287763 (hypothetical protein): involved in, IBA

Further genes annotated to more specific terms (9):
DDB_G0267582 DDB_G0276801 DDB_G0277773 DDB_G0283155 DDB_G0286235 DDB_G0287613 symA tmem144A tmem144B

GO term: carbohydrate transport
The directed movement of carbohydrate into, out of or within a cell, or between cells, by means of some agent such as a transporter or pore. Carbohydrates are a group of organic compounds based of the general formula Cx(H2O)y.
Identifier: GO:0008643
Parent terms: is a transport
Child terms with annotated genes: oligosaccharide transport (2); carbohydrate transmembrane transport (8)
